3-Phosphoglycerate Dehydrogenase Deficiency
Homo sapiens, SMPDB, Enrichment Map gene sets

Identifier: SMP0000721

Genes (24):
GLYCTK GLDC SHMT1 GARS1 SDS AMT SARDH MAOA ALAS1 PHGDH DMGDH SHMT2 PSAT1 GCAT ALDH2 CTH GATM DLD PSPH AGXT GAMT SARS1 SRR GNMT
